Disease: Chronic granulomatous disease
Species: Homo sapiens
Database: DisGeNET, all sources
UMLS: C0018203
Class: Disease or Syndrome

Score 0.3 or more (5):
CYBB, CYBA, NCF1, G6PD, CYBC1

Score 0.1 to 0.3 (9):
- NCF4 (neutrophil cytosolic factor 4)
- CAT (catalase)
- DECR1 (2,4-dienoyl-CoA reductase 1)
- IFNG (interferon gamma)
- MT-CYB (mitochondrially encoded cytochrome b)
- NCF2 (neutrophil cytosolic factor 2)
- DUOX2 (dual oxidase 2)
- DUOX1 (dual oxidase 1)
- NCF4-AS1 (NCF4 antisense RNA 1)

Score below 0.1, mostly text-mined (91):
- CD34 (CD34 molecule)
- ADA (adenosine deaminase)
- IL1A (interleukin 1 alpha)
- IL1B (interleukin 1 beta)
- CSF3 (colony stimulating factor 3)
- PLN (phospholamban)
- NOX1 (NADPH oxidase 1)
- PLB1 (phospholipase B1)
- CD27 (CD27 molecule)
- LRBA (LPS responsive beige-like anchor protein)
- ATN1 (atrophin 1)
- MTOR (mechanistic target of rapamycin kinase)
- IL4 (interleukin 4)
- CXCL8 (C-X-C motif chemokine ligand 8)
- IL17A (interleukin 17A)
- ING1 (inhibitor of growth family member 1)
- PLEK (pleckstrin)
- PPARG (peroxisome proliferator activated receptor gamma)
- ROS1 (ROS proto-oncogene 1, receptor tyrosine kinase)
- CLEC11A (C-type lectin domain containing 11A)
- SRY (sex determining region Y)
- TNF (tumor necrosis factor)
- EFS (embryonal Fyn-associated substrate)
- AKAP13 (A-kinase anchoring protein 13)
- POLR3E (RNA polymerase III subunit E)
- NSFL1C (NSFL1 cofactor)
- H3P37 (H3 histone pseudogene 37)
- AAVS1 (adeno-associated virus integration site 1)
- AR (androgen receptor)
- BDNF (brain derived neurotrophic factor)
- MS4A1 (membrane spanning 4-domains A1)
- CRP (C-reactive protein)
- CSF2 (colony stimulating factor 2)
- DMD (dystrophin)
- DYNC1H1 (dynein cytoplasmic 1 heavy chain 1)
- EFNA2 (ephrin A2)
- ELF1 (E74 like ETS transcription factor 1)
- EMP1 (epithelial membrane protein 1)
- ESR1 (estrogen receptor 1)
- GCLC (glutamate-cysteine ligase catalytic subunit)
- GCLM (glutamate-cysteine ligase modifier subunit)
- HLA-DPB1 (major histocompatibility complex, class II, DP beta 1)
- IL10 (interleukin 10)
- IL18 (interleukin 18)
- ITGB2 (integrin subunit beta 2)
- KCNMA1 (potassium calcium-activated channel subfamily M alpha 1)
- LAMP1 (lysosome associated membrane protein 1)
- KMT2A (lysine methyltransferase 2A)
- MPO (myeloperoxidase)
- MYD88 (MYD88 innate immune signal transduction adaptor)
- NGF (nerve growth factor)
- OTC (ornithine transcarbamylase)
- OTX2 (orthodenticle homeobox 2)
- ABCB1 (ATP binding cassette subfamily B member 1)
- SERPINA1 (serpin family A member 1)
- PIK3CD (phosphatidylinositol-4,5-bisphosphate 3-kinase catalytic subunit delta)
- PRF1 (perforin 1)
- RAP1A (RAP1A, member of RAS oncogene family)
- REST (RE1 silencing transcription factor)
- SAA1 (serum amyloid A1)
- STAT1 (signal transducer and activator of transcription 1)
- TLR2 (toll like receptor 2)
- TLR5 (toll like receptor 5)
- WARS1 (tryptophanyl-tRNA synthetase 1)
- XK (X-linked Kx blood group antigen, Kell and VPS13A binding protein)
- PLA2G6 (phospholipase A2 group VI)
- CXCL14 (C-X-C motif chemokine ligand 14)
- TNFSF15 (TNF superfamily member 15)
- TNFSF13B (TNF superfamily member 13b)
- DCTN3 (dynactin subunit 3)
- CHP1 (calcineurin like EF-hand protein 1)
- PHB2 (prohibitin 2)
- TBC1D9 (TBC1 domain family member 9)
- TNFRSF13B (TNF receptor superfamily member 13B)
- SETBP1 (SET binding protein 1)
- ACAD8 (acyl-CoA dehydrogenase family member 8)
- NOX3 (NADPH oxidase 3)
- IRAK4 (interleukin 1 receptor associated kinase 4)
- TLR9 (toll like receptor 9)
- KRT20 (keratin 20)
- DHX37 (DEAH-box helicase 37)
- PRDM16 (PR/SET domain 16)
- NOD2 (nucleotide binding oligomerization domain containing 2)
- NOX5 (NADPH oxidase 5)
- CLPB (ClpB family mitochondrial disaggregase)
- ELOF1 (elongation factor 1)
- NLRP3 (NLR family pyrin domain containing 3)
- TNFRSF13C (TNF receptor superfamily member 13C)
- MIR223 (microRNA 223)
- MIR33A (microRNA 33a)
- NCF1C (neutrophil cytosolic factor 1C (pseudogene))
